# Total Hypotrichosis Mari type

Organism: Homo sapiens
Source: Enrichr library Rare Diseases AutoRIF ARCHS4 Predictions
Set type: genes associated with a disease
Resource: https://amp.pharm.mssm.edu/geneshot/

Genes (200):
AADACL3, AC000367.1, AC004231.7, ACSBG1, ALG14, ALOX15B, APOA1, APOBEC3D, ARHGEF26, ASPRV1, ATAD3C, AWAT1, AWAT2, BCL2L15, BMPR1B, BNIPL, BPNT1, BTBD7P1, BTN3A2, C14orf39, C2orf81, C2orf92, CA5A, CA6, CACNA1D,
CALML3, CALML5, CAPNS2, CDSN, CERS3, CMB9-22P13.1, CNNM2, CNOT6L, CNR2, CRPPA, CST6, CTD-2521M24.4, CWH43, DCD, DFFB, DGAT2L6, DMKN, DNASE1, DSC3, DSG4, DSP, ELOVL3, FAM124A, FAXDC2, FBXO48,
FBXW7, FUT2, GANC, GBP1P1, GCNT3, GDPGP1, GGT6, GJB6, GPRC5D, GSDMA, HEPACAM, HLA-DQA1, HMGCS2, HNRNPA1P40, HNRNPA1P54, HR, HS3ST1, JCHAIN, KCNJ2, KIAA1210, KLK7, KLRF2, KRT1, KRT14, KRT2,
KRT25, KRT27, KRT31, KRT33A, KRT33B, KRT35, KRT6B, KRT71, KRT74, KRT75, KRT77, KRT79, KRT83, KRT85, KRT86, KRTAP1-1, KRTAP1-5, KRTAP10-7, KRTAP16-1, KRTAP26-1, KRTAP3-1, KRTAP4-7, KRTAP5-2, KRTAP5-4, KRTAP5-7,
KRTAP9-3, LGALS7, LGALS7B, LORICRIN, LPIN3, LRRC69, LYPD4, MANSC1, MARCKSL1P2, MARVELD2, MARVELD3, MAST4, MIA2, MIXL1, MMAB, MOGAT3, MTHFD2P1, MTND4P30, MYO15A, NABP1, NECTIN4, NEDD9, NEUROD2, NIPAL1, NUGGC,
PAN3, PAQR7, PCDHB1, PDE6B, PDZD7, PERP, PGBD4, PGBD4P1, PKP1, PLA2R1, PLPP2, PM20D1, PNLIPRP3, PPARA, PRR9, PSAPL1, PSME2P2, PSORS1C2, RAB12, RBM22P2, RHD, RNF122, RNF152, RP11-154D6.2, RP11-24B13.2,
RP11-307A17.2, RP11-354K4.1, RP11-38O23.4, RP11-461G12.2, RP11-484L7.1, RP11-617J18.1, RP11-628J14.1, RP11-93O17.2, RP13-93L13.2, RP1L1, RP3-499B10.3, RP5-994D16.11, RPLP0P2, RPSAP48, RSKR, S100A3, SACK1F, SAG, SCIN, SEC14L6, SHCBP1L, SHE, SHOX, SIRT5, SLC25A45,
SLC25A48, SLC2A5, SLC60A2P1, SOCS2, SPATA17, SPATA4, SPRR4, STK31, TCHH, TCHHL1, TFAP4, TINCR, TMEM236, TRIM29, VSIG8, WBP2NL, ZBTB8B, ZCWPW2, ZNF26, ZNF333, ZNF557, ZNF665, ZNF688, ZNF750, ZNG1E
